abnormal cilium morphology in the multiciliated cell
Xenopus tropicalis, Xenbase phenotype annotations

A morphological abnormality of the cilium in the multiciliated cell.

Identifier: XPO:0133436
Synonyms: Abnormal morphology of the cilium in the multiciliated cell

Genes whose perturbation gives this phenotype (1):
- cfap45 (cilia and flagella associated protein 45): morpholino injection PMID:37172641; CRISPR PMID:37172641
